Organism: Mus musculus (genes given as human orthologs)
Source: Harmonizome dataset MPO Gene-Phenotype Associations
Set type: phenotype
Association: gene-phenotype associations from phenotyping studies of knockout mice
Measurement: association by various assays depending on phenotype

Genes (14):
CUX1, DSG4, EDA, EDAR, EDARADD, EGFR, ETS2, FGF5, KRT25, NSDHL, OVOL1, SOX2, TGFA, TRAF6

Gene set: abnormal guard hair morphology
any structural anomaly of the long, straight truncal hairs that contain two air cells in the medulla (Mammalian Phenotype Ontology, MP_0000397)
Link: http://www.informatics.jax.org/searches/Phat.cgi?id=MP:0000397
